cardiomyopathies
Homo sapiens, Harmonizome dataset GeneRIF Biological Term Annotations

A group of diseases in which the dominant feature is the involvement of the CARDIAC MUSCLE itself. Cardiomyopathies are classified according to their predominant pathophysiological features (DILATED CARDIOMYOPATHY; HYPERTROPHIC CARDIOMYOPATHY; RESTRICTIVE CARDIOMYOPATHY) or their etiological/pathological factors (CARDIOMYOPATHY, ALCOHOLIC; ENDOCARDIAL FIBROELASTOSIS).. A disease of the heart muscle or myocardium proper. Cardiomyopathies may be classified as either primary or secondary, on the basis of etiology, or on the pathophysiology of the lesion: hypertrophic, dilated, or restrictive. (Experimental Factor Ontology, EFO_0000318)

Set type: biological term
Association: gene-biological term associations from literature-supported statements describing functions of genes
Measurement: association by literature curation

Genes (27):
ACE ATP2A2 CD34 CXCL8 DES DMD ENPEP GJA1 GSTM1 IL10 LMNA MAP3K5 MYBPC3 MYH7 MYPN NPPA PARK7 PDLIM3 PEPD PLN PTEN RYR2 TNNC1 TNNI3 TTN
TXN YWHAE
